Organism: Rattus norvegicus
Source: miEAA, GO Annotations indirect mature

microRNAs (4):
- rno-miR-200a-3p
- rno-miR-200b-3p
- rno-miR-429
- rno-miR-200c-3p

microRNA set: negative regulation of keratinocyte proliferation (GO:0010839)
